Set: fatty acid oxidation (GO:0019395)
Species: Danio rerio
Database: FishEnrichr library GO Biological Process 2018
Set type: genes annotated to a Gene Ontology biological process

Genes (20):
zgc:174917, hadhab, ehhadh, hacl1, acat1, eci1, hadhaa, acadm, hao1, echdc1, acaa2, hao2, hibch, auh, acat2, echs1, phyh, acaa1, cpt2, echdc2
